Organism: Homo sapiens
Source: MSigDB 2026.2.Hs, GO biological process

Members (12):
AKR1C3, ALDH1A1, ALDH1A2, ALDH1A3, AOX1, BCO1, CYP1A1, DHRS3, DHRS9, PRMT3, RBP1, RDH10

Gene list: GOBP_DITERPENOID_BIOSYNTHETIC_PROCESS
diterpenoid biosynthetic process
Exact source: GO:0016102
